Gene list: GATAD2B
Species: Homo sapiens
Database: Enrichr library BioPlex 2017
Set type: proteins that physically interact with the named protein or belong to its complex
Resource: http://bioplex.hms.harvard.edu/

Genes (31):
HDAC1, TXNIP, FAM219A, RBBP7, MBD3L1, QPRT, CDC16, CDK2AP1, PHF20L1, MAGEE1, MBD3, L3MBTL2, ZNF219, MTA3, TCF19, CHD5, MBD2, ZBTB46, CHD3, MTA2, HDAC2, CHD4, IKZF1, CROT, IKZF3,
MTA1, RBBP4, PSME3, ZBED1, CPNE5, NCAPH2
